nephrosclerosis
Homo sapiens, Alliance of Genome Resources disease annotations

Hardening of the KIDNEY due to infiltration by fibrous connective tissue (FIBROSIS), usually caused by renovascular diseases or chronic HYPERTENSION. Nephrosclerosis leads to renal ISCHEMIA.

Identifier: DOID:11664
Synonyms: Nephroscleroses; renal sclerosis
Parent terms: is a renal hypertension; is a kidney disease
Evidence codes: IAGP association of genotype and phenotype; IEA electronic annotation; IEP expression pattern

Associated genes (6):
- ACE (angiotensin I converting enzyme): implicated via orthology, IEA based on Ace (Rno) | marker, IEP PMID:21346373
- ACE2 (angiotensin converting enzyme 2): marker, IEP PMID:21346373
- ADRB1 (adrenoceptor beta 1): implicated, IAGP PMID:19745105
- MIR214 (microRNA 214): marker, IEP PMID:30049682
- MTHFR (methylenetetrahydrofolate reductase): implicated, IAGP PMID:21613384
- PTGDS (prostaglandin D2 synthase): marker, IEP PMID:11882588
